Disease: Noonan syndrome 12
Species: Rattus norvegicus
Database: Rat Genome Database disease ontology annotations
Description: A Noonan syndrome characterized by macrocephaly, facial anomalies including hypertelorism, downslanting palpebral fissures, and low-set ears, and other Noonan syndrome features that has material basis in heterozygous mutation in the RRAS2 gene on chromosome 11p15.2.
Identifier: DOID:0112170
Synonyms: NS12; RRAS2-RELATED CONDITION
Parent terms: is a autosomal dominant disease; is a Noonan syndrome
Evidence codes: ISO sequence orthology

Genes annotated directly (1):
- Rras2 (RAS related 2): ISO from OMIM; ISO from ClinVar PMID:10557073
